# FEM1C

Organism: Homo sapiens
Source: Harmonizome dataset Pathway Commons Protein-Protein Interactions
Set type: interacting protein
Association: protein-protein associations from low-throughput or high-throughput protein-protein interaction data
Measurement: association by data aggregation

fem-1 homolog c (C. elegans).  (NCBI Entrez Gene Database, 56929)

Genes (17):
- BCL2L11 (BCL2 like 11)
- COPS5 (COP9 signalosome subunit 5)
- CUL2 (cullin 2)
- ELAVL1 (ELAV like RNA binding protein 1)
- ELOC (elongin C)
- FEM1A (fem-1 homolog A)
- GMPS (guanosine monophosphate synthase)
- KDM3A (lysine demethylase 3A)
- PDCD5 (programmed cell death 5)
- TCEAL1 (transcription elongation factor A like 1)
- TCEAL2 (transcription elongation factor A like 2)
- TCEAL4 (transcription elongation factor A like 4)
- TIPIN (TIMELESS interacting protein)
- UBC (ubiquitin C)
- UHRF1 (ubiquitin like with PHD and ring finger domains 1)
- USP11 (ubiquitin specific peptidase 11)
- USP7 (ubiquitin specific peptidase 7)

Link: http://www.ncbi.nlm.nih.gov/gene/56929
